Organism: Homo sapiens
Source: Probes & Drugs

Targets (4):
- ALDH1A1 (aldehyde dehydrogenase 1 family member A1): biochemical pActivity 5.4
- KMT2A (lysine methyltransferase 2A): biochemical pActivity 4.53
- MEN1 (menin 1): biochemical pActivity 4.53
- SMN1 (survival of motor neuron 1, telomeric): biochemical pActivity 4.7

Compound: PD148050
